Gene set: precatalytic spliceosome
Species: Homo sapiens
Database: Harmonizome dataset GO Cellular Component Annotations 2025
Description: A spliceosomal complex that is formed by the recruitment of a preassembled U5-containing tri-snRNP to the prespliceosome. Although all 5 snRNPs are present, the precatalytic spliceosome is catalytically inactive. The precatalytic spliceosome includes many proteins in addition to those found in the associated snRNPs. (Gene Ontology, GO_0071011)
Link: http://amigo.geneontology.org/amigo/term/GO:0071011
Set type: cellular component
Association: gene-cellular component associations from curated gene annotations
Measurement: association by literature curation

Genes (50):
SNRNP200, PRPF4, SF3B5, PHF5A, WBP4, LSM6, PRPF38A, LSM7, LSM2, RBMX2, SMU1, ZMAT2, SF3B4, RNF113A, SNRPB2, PRPF6, LSM3, LSM8, BUD13, SF3B1, SNU13, PRPF38B, CWC22, SNIP1, SF3A2,
LSM4, MAGOHB, EFTUD2, SNRPG, PRPF8, PRPF31, SNRPA1, SNRPD2, CWC27, SNRPE, SF3B2, KCNN4, SRRM2, SART1, DHX16, PRPF3, MFAP1, SNRPB, SF3A1, SNRPF, SF3B3, SNRPD3, LSM5, TXNL4A, SF3A3
